microRNA set: lipoprotein metabolic process (GO:0042157)
Species: Rattus norvegicus
Database: miEAA, GO Annotations indirect mature

microRNAs (2):
- rno-miR-30a-5p
- rno-miR-27a-3p
